Organism: Xenopus laevis
Source: Alliance of Genome Resources disease annotations
Evidence codes: IEA electronic annotation

Associated genes (1):
- serpinf1.L (serpin peptidase inhibitor, clade F (alpha-2 antiplasmin, pigment epithelium derived factor), member 1 L homeolog): implicated via orthology, IEA based on SERPINF1 (Hsa)

Disease: leukostasis
Abnormal intravascular leukocyte aggregation and clumping often seen in leukemia patients. The brain and lungs are the two most commonly affected organs. This acute syndrome requires aggressive cytoreductive modalities including chemotherapy and/or leukophoresis. It is differentiated from LEUKEMIC INFILTRATION which is a neoplastic process where leukemic cells invade organs.
Identifier: DOID:12986
Synonyms: Leukostases; Leukostasis Syndrome; Leukostasis Syndromes
Parent terms: is a leukocyte disease
